Organism: Homo sapiens
Source: Enrichr library Rummagene signatures
Set type: gene sets mined from supplementary tables of open-access papers
Resource: https://rummagene.com/

Labelled down (13):
- GPBAR1 (G protein-coupled bile acid receptor 1)
- COL11A2 (collagen type XI alpha 2 chain)
- FAM181A (family with sequence similarity 181 member A)
- CDKN1C (cyclin dependent kinase inhibitor 1C)
- ARFRP1 (ARF related protein 1)
- ADGRG1 (adhesion G protein-coupled receptor G1)
- MPEG1 (macrophage expressed 1)
- CSF1R (colony stimulating factor 1 receptor)
- TGFBI (transforming growth factor beta induced)
- ARHGEF10L (Rho guanine nucleotide exchange factor 10 like)
- LGALS2 (galectin 2)
- CX3CR1 (C-X3-C motif chemokine receptor 1)
- MS4A7 (membrane spanning 4-domains A7)

Gene set: PMC7027223-12920 2020 672 MOESM1 ESM.docx-4-DOWN-REGULATED
Study: PMC7027223
